Regulator: Hoxa13 (homeobox A13)
Species: Mus musculus
Database: RegNetwork

Targets (6):
- Smad2 (SMAD family member 2)
- Smad1 (SMAD family member 1)
- Meis2 (Meis homeobox 2)
- Meis1 (Meis homeobox 1)
- Smad5 (SMAD family member 5)
- LOC100046899
